PD089337
Homo sapiens, Probes & Drugs

Targets (6):
- HTR1A (5-hydroxytryptamine receptor 1A): biochemical pActivity 6.32
- DRD1 (dopamine receptor D1): biochemical pActivity 4.68
- DRD3 (dopamine receptor D3): cellular pActivity 5.92
- DRD2 (dopamine receptor D2): cellular pActivity 5.94
- HTR2A (5-hydroxytryptamine receptor 2A): biochemical pActivity 5.25
- DRD4 (dopamine receptor D4): cellular pActivity 8.0
